phenylketonuria
Homo sapiens, Alliance of Genome Resources disease annotations

An amino acid metabolic disorder that is characterized by a mutation in the gene for the hepatic enzyme phenylalanine hydroxylase (PAH), rendering it nonfunctional.

Identifier: DOID:9281
Synonyms: atypical phenylketonuria; atypical PKU; BH4 deficiency; classical phenylketonuria; Folling's disease; Folling Disease
Parent terms: is a Metabolic Brain Diseases, Inborn; is a amino acid metabolic disorder
Child terms with annotated genes: BH4-deficient hyperphenylalaninemia C (1); BH4-deficient hyperphenylalaninemia D (1); BH4-deficient hyperphenylalaninemia A (1); BH4-deficient hyperphenylalaninemia B (1)
Evidence codes: IAGP association of genotype and phenotype; IEA electronic annotation

Associated genes (11):
- CAT (catalase): marker via orthology, IEA based on Cat (Rno)
- DNAJC12 (DnaJ heat shock protein family (Hsp40) member C12): implicated, IAGP
- DUOX1 (dual oxidase 1): implicated via orthology, IEA based on bli-3 (Cel)
- DUOX2 (dual oxidase 2): implicated via orthology, IEA based on bli-3 (Cel)
- G6PD (glucose-6-phosphate dehydrogenase): marker via orthology, IEA based on G6pd (Rno)
- HNF1A (HNF1 homeobox A): implicated via orthology, IEA based on Hnf1a (Mmu)
- NEFH (neurofilament heavy chain): marker via orthology, IEA based on Nefh (Rno)
- PAH (phenylalanine hydroxylase): implicated via orthology, IEA based on Hn (Dme), Pah (Mmu), pah-1 (Cel) | implicated, IAGP PMID:2884570; IAGP PMID:8829656; IAGP; 1 more
- PSPH (phosphoserine phosphatase): marker via orthology, IEA based on Psph (Rno)
- PTS (6-pyruvoyltetrahydropterin synthase): implicated, IAGP PMID:8178819
- QDPR (quinoid dihydropteridine reductase): implicated, IAGP PMID:2116088

Further genes annotated to more specific terms (2):
- PCBD1 (pterin-4 alpha-carbinolamine dehydratase 1)
- GCH1 (GTP cyclohydrolase 1)
